# Mouse Motor Cortex-cross-species cluster-Sst+ GABAergic Neuron 1

Organism: Mus musculus
Source: Enrichr library Azimuth 2023
Set type: marker genes of a cell type
Resource: https://azimuth.hubmapconsortium.org/

Genes (9):
- Lhx6 (LIM homeobox protein 6)
- Reln (reelin)
- AF529169
- Npas1 (neuronal PAS domain protein 1)
- Cntnap2 (contactin associated protein-like 2)
- Zfp804a (zinc finger protein 804A)
- Sst (somatostatin)
- Ano3 (anoctamin 3)
- Cdh9 (cadherin 9)
